Organism: Homo sapiens
Source: Gene Ontology annotations
Aspect: molecular function
Evidence codes: EXP inferred from experiment; IBA biological aspect of ancestor; IDA direct assay; IEA electronic annotation; IGI genetic interaction; ISS sequence or structural similarity; TAS traceable author statement

Genes annotated directly (6):
- ASMT: enables, TAS PMID:8397829; IEA
- BCDIN3D (BCDIN3 domain containing RNA methyltransferase): enables, EXP PMID:23063121; IBA
- COMT (catechol-O-methyltransferase): enables, TAS PMID:1707278; IEA
- COQ3 (coenzyme Q3, methyltransferase): enables, IGI with UniProtKB:P27680 PMID:10777520
- HENMT1 (HEN methyltransferase 1): enables, IEA; ISS; IBA
- MEPCE (methylphosphate capping enzyme): enables, IBA

Genes annotated directly: enables, IEA (5):
- ASMTL
- CMTR1 (cap methyltransferase 1)
- CMTR2 (cap methyltransferase 2)
- COMTD1 (catechol-O-methyltransferase domain containing 1)
- LRTOMT

Complexes and other annotated entities (2):
- Box C/D snoRNA-Guided RNP methyltransferase complex, FBLL1 variant: enables, IDA PMID:39570315
- Box C/D snoRNA-guided RNP methyltransferase complex, FBL variant: enables, IDA PMID:39570315

Further genes annotated to more specific terms (12):
DCPH1, FBL, FBLL1, FTSJ3, ICMT, LCMT1, MRM1, MRM2, MRM3, PCMT1, PCMTD1, PCMTD2

GO term: O-methyltransferase activity
Catalysis of the transfer of a methyl group to the oxygen atom of an acceptor molecule.
Identifier: GO:0008171
Parent terms: is a methyltransferase activity
Child terms with annotated genes: methyltransferase cap1 activity (2); carboxyl-O-methyltransferase activity (6); catechol O-methyltransferase activity (2); acetylserotonin O-methyltransferase activity (1); 3-demethylubiquinol 3-O-methyltransferase activity (1); RNA 2'-O-methyltransferase activity (8); 3-demethylubiquinone 3-O-methyltransferase activity (1); methyltransferase cap2 activity (1); RNA 5'-gamma-phosphate methyltransferase activity (1)
